abnormal optic vesicle morphology
Xenopus laevis, Xenbase phenotype annotations

Any unspecified morphological anomaly of the optic vesicle, such as, for example, abnormal shape or colour.

Identifier: XPO:0102091
Synonyms: abnormal morphology of optic vesicle

Genes whose perturbation gives this phenotype (3):
- atp6v0c.L (ATPase, H+ transporting, lysosomal 16kDa, V0 subunit c L homeolog): mRNA injection PMID:21761475
- atp6v0c.S (ATPase, H+ transporting, lysosomal 16kDa, V0 subunit c S homeolog): mRNA injection PMID:21761475
- cd63.L (CD63 molecule L homeolog): morpholino injection PMID:33274331
